Salla disease
Homo sapiens, Enrichr library Rare Diseases GeneRIF ARCHS4 Predictions

Set type: genes associated with a disease
Resource: https://www.ncbi.nlm.nih.gov/gene/about-generif

Genes (200):
IRAK1 USF2 NPL TBC1D2 RAB7B TMEM127 NCLN ENG TPD52L2 IKBKG VSIG4 BCAP31 FLII HSD3B7 MAN1B1 ABHD12 CDC37 ANXA11 TMED9 SLC16A3 RUSF1 TMEM214 CD68 TMBIM1 CYP27A1
PLEKHO2 PCK2 ACADVL INF2 HEXA ARPC4 WDR81 STAB1 UNC93B1 CHPF2 CD14 RAB35 CD81 TM9SF4 TPRA1 OGFR NIBAN2 NOMO1 RRBP1 RAB1B TNS3 PLXNB2 GNB2 TNFRSF1A SQSTM1
CYFIP1 RAB20 SMG5 SQOR SEPTIN9 TOM1 LASP1 CLPTM1 TSPO PACSIN2 LMF2 SLC4A2 APH1A TMEM259 HM13 TBC1D9B GRN CORO1B KIAA2013 RNH1 FPR3 DNM2 GPX1 ZDHHC5 MMP14
PLD3 NINJ1 OAZ1 UAP1L1 LMNA RAB5C GANAB OS9 SPSB1 FAM20C ERF NPC2 PSAP LAMP1 LGALS3BP SPHK1 GNS MAP3K11 C1QA TFE3 ACP5 EPHX1 SDF4 CHMP4B MGAT1
MYO9B CTSB PCYT2 PLXND1 HMOX1 KLF16 BAX ANAPC2 GAK ATP6AP1 CLCN7 DPP7 LGMN SLC39A7 ACP2 ITGB5 IFI30 NAGLU SRC TPCN1 MGAT4B FUCA1 TSPAN4 CAPG CTSZ
LHFPL2 TAOK2 PLOD3 GBA1 SLCO2B1 MERTK ARFGAP1 FTL C1QC CAPZB C2 NUCB1 TWF2 CXCL16 AKT1S1 CD151 FURIN PTTG1IP APOC1 NOMO2 WDR1 CFB CREG1 GAA SLC15A3
PFKL SURF4 PGAP6 TREM2 POR TICAM1 BSG LRP10 PI4K2A CAPN1 TPP1 TGOLN2 AP5Z1 STEAP3 CEBPB CYB5R3 UBTD1 CERS2 HEXB CTSD AMDHD2 PLA2G7 SLC38A10 CAPNS1 EMILIN2
CTDSP1 MAPKAPK2 GRINA GM2A MAN2B1 SEC61A1 P4HB CD63 SZRD1 ISY1-RAB43 ABCD1 FCGRT NECTIN2 AP1B1 PNPLA6 HS1BP3 CTSL MVP PLEKHM2 PRKCSH CALR TMEM250 NR1H3 SCAMP2 ARPC1B
